# TG(20:4(5Z,8Z,11Z,14Z)/16:0/22:6(4Z,7Z,10Z,13Z,16Z,19Z))[iso6]

Organism: Homo sapiens
Source: Harmonizome dataset HMDB Metabolites of Enzymes
Set type: metabolite
Association: protein-metabolite associations by manual literature curation
Measurement: association by literature curation

Genes (26):
LIPF, DGAT2, GPAT3, PNPLA4, PNLIPRP1, MTTP, CES1, CEL, MOGAT3, DGAT1, PNLIPRP2, MOGAT1, PNLIP, PNPLA2, LIPC, PLB1, PNPLA3, LIPE, P4HB, LPL, APOC2, LIPG, PNLIPRP3, PLIN4, MGLL,
MOGAT2

Link: http://www.hmdb.ca/metabolites/HMDB10520
